regulation of mRNA processing
Saccharomyces cerevisiae S288C, Gene Ontology annotations

Any process that modulates the frequency, rate or extent of mRNA processing, those processes involved in the conversion of a primary mRNA transcript into a mature mRNA prior to its translation into polypeptide.

Identifier: GO:0050684
Parent terms: is a regulation of mRNA metabolic process
Regulates: regulates mRNA processing
Child terms with annotated genes: regulation of mRNA 3'-end processing (4); regulation of mRNA splicing, via spliceosome (5); positive regulation of mRNA processing (3); negative regulation of mRNA processing (3)
Aspect: biological process
Evidence codes: IBA biological aspect of ancestor

Genes annotated directly (1):
- SKY1 (serine/threonine protein kinase SKY1): involved in, IBA

Further genes annotated to more specific terms (9):
- NAM8 (Nam8p)
- IPA1 (putative polyadenylation protein)
- JIP4 (Jip4p)
- PRP22 (DEAH-box ATP-dependent RNA helicase PRP22)
- DST1 (transcription elongation factor DST1)
- MER1 (Mer1p)
- SYC1 (cleavage polyadenylation factor subunit SYC1)
- RPL30 (60S ribosomal protein eL30 RPL30)
- SPT6 (chromatin-remodeling histone chaperone SPT6)
